Gene list: Limb-girdle Muscular Dystrophy
Species: Homo sapiens
Database: Enrichr library GeDiPNet 2023
Set type: genes associated with a disease
Resource: http://gedipnet.bicnirrh.res.in/

Genes (12):
B3GALNT2, B4GAT1, GMPPB, H1-9P, LARGE1, RXYLT1, SGCA, SGCB, SGCD, STRN4, TOR1AIP1, TUBA1A
